PMC5900789 F1
Homo sapiens, Enrichr library PFOCR Pathways 2023

Study: PMC5900789
Set type: genes read from a pathway figure of a published paper
Resource: https://pfocr.wikipathways.org/

Genes (21):
MYD88 SOCS3 GPNMB HLA-G TYK2 BCL3 TLR4 STAT1 H2-M3 MITF TF IL10RB IL10RA TRF CD80 IRF3 CD86 NFIL3 STAT3 JAK1 CD14
